gluconate import across plasma membrane
Schizosaccharomyces pombe, Gene Ontology annotations

The directed movement of gluconate from outside of a cell, across the plasma membrane and into the cytosol.

Identifier: GO:0140270
Parent terms: is a gluconate transmembrane transport; is a carbohydrate import across plasma membrane
Aspect: biological process
Evidence codes: IMP mutant phenotype

Genes annotated directly (1):
- ght3 (plasma membrane gluconate:proton symporter Ght3): involved in, IMP PMID:10735857
